Organism: Candida albicans SC5314
Source: Candida Genome Database phenotype annotations

Genes whose perturbation gives this phenotype (13):
- ERG24 (delta(14)-sterol reductase): null, homozygous diploid, classical genetics, serum-containing medium PMID:11897574
- GPA2 (guanine nucleotide-binding protein subunit alpha): null, homozygous diploid, classical genetics, liquid Spider medium, Lee's medium at pH 7, solid SLAD mediu, blocked yeast-to-hyphae switch in PMID:12477787
- EFG1 (KilA-N domain-containing central transcriptional regulator EFG1): null, homozygous diploid, classical genetics, arginine- or urea-containing media or 5% carbon dioxide PMID:19188358
- SFL2 (Sfl2p): null, homozygous diploid, classical genetics, pH shift from 4.5 to 6.5 in Lee's medium PMID:20023067; null, homozygous diploid, classical genetics, 5% CO2 PMID:20023067
- DUR1,2 (bifunctional urea carboxylase/allophanate hydrolase): null, homozygous diploid, classical genetics, arginine- or urea-containing media PMID:19188358; null, homozygous diploid, classical genetics, within macrophages PMID:19188358
- NRG1 (Nrg1p): overexpression, heterozygous diploid, classical genetics, serum-containing, Spider, or cornmeal media, or heat treatme, nrg1 is expressed constitutively PMID:11532939; repressible, heterozygous diploid, classical genetics PMID:17967861
- CYR1 (adenylate cyclase): reduction of function, heterozygous diploid, classical genetics PMID:16856944
- TEC1 (transcription factor TEC1): null, homozygous diploid, classical genetics, serum-containing medium PMID:15755921
- MDS3 (Mds3p): null, homozygous diploid, classical genetics, M199 medium, pH 8, at 37 deg C for 12 h -alkaline media, completely defective in alkaline-induced hyphal morphogenesis PMID:16087754
- RAS1 (Ras family GTPase): null, homozygous diploid, classical genetics, serum-containing solid or liquid media PMID:10515923
- KRE9 (Kre9p): null, homozygous diploid, classical genetics, serum-containing galactose medium PMID:9707560
- CCT8 (chaperonin-containing T-complex subunit): overexpression, heterozygous diploid, classical genetics, solid Spider medium PMID:9846730
- VRG4 (GDP-mannose transporter): repressible, heterozygous diploid, classical genetics, solid serum-containing or Spider media PMID:11741841; repressible, heterozygous diploid, classical genetics, liquid serum-containing medium, pseudohyphal growth occurs PMID:11741841

Phenotype: germ tube formation: absent
Formation of an elongated evagination that develops from a yeast-form cell and continues growth to become a hyphal cell. The initiation of germ tube growth is referred to as the yeast-to-hyphal transition.
